# Astrocyte, Cortex

Organism: Mus musculus
Source: CellMarker 2.0
Tissue: Cortex
Condition: normal

Marker genes (16):
- Acsbg1 (acyl-CoA synthetase bubblegum family member 1): experiment (PMID 30936556)
- Aldh1l1 (aldehyde dehydrogenase 1 family, member L1): experiment (PMID 30936556)
- Gfap (glial fibrillary acidic protein): experiment (PMID 30936556, 32553170)
- Casp1 (caspase 1): experiment (PMID 32553170)
- Pcdhb6 (protocadherin beta 6): experiment (PMID 32553170)
- Serpina3n (serine (or cysteine) peptidase inhibitor, clade A, member 3N): experiment (PMID 32553170)
- Hes5 (hes family bHLH transcription factor 5): experiment (PMID 31611697)
- Mpeg1 (macrophage expressed gene 1): experiment (PMID 32553170)
- Plin4 (perilipin 4): experiment (PMID 32553170)
- C4b (complement C4B): experiment (PMID 32553170)
- Runx1 (runt related transcription factor 1): experiment (PMID 32553170)
- Lyz2 (lysozyme 2): experiment (PMID 32553170)
- Aqp4 (aquaporin 4): experiment (PMID 30936556)
- Anln (anillin, actin binding protein): experiment (PMID 32553170)
- Neat1 (nuclear paraspeckle assembly transcript 1 (non-protein coding)): experiment (PMID 32553170)
- Flnc (filamin C, gamma): experiment (PMID 32553170)

Cell Ontology: CL:0000127
Papers: Molecularly defined cortical astroglia subpopulation modulates neurons via secretion of Norrin. Nature neuroscience 2019 (PMID 30936556) | High-throughput sequencing of the transcriptome and chromatin accessibility in the same cell. Nature biotechnology 2019 (PMID 31611697) | Decoding the Transcriptional Response to Ischemic Stroke in Young and Aged Mouse Brain. Cell reports 2020 (PMID 32553170)
